ETV3L (Homo sapiens): relations recorded in curated interaction databases

ETV3L interacts with NOTO (IntAct/BioGRID) [PMID 32296183].